Organism: Homo sapiens
Source: Rat Genome Database disease ontology annotations
Evidence codes: EXP inferred from experiment

Genes annotated directly (1):
- EYA1 (EYA transcriptional coactivator and phosphatase 1): EXP from CTD PMID:15493068

Disease: Cayler Cardiofacial Syndrome
Identifier: DOID:9006596
Synonyms: ACF; Asymmetric crying facies; Cayler's syndrome; Cayler syndrome; Depressor Anguli Oris Muscle, Hypoplasia Of; Partial unilateral facial paralysis
Parent terms: is a facial paralysis; is a syndrome
